Organism: Saccharomyces cerevisiae S288C
Source: Gene Ontology annotations
Aspect: cellular component
Evidence codes: IBA biological aspect of ancestor

Genes annotated directly (2):
- MYO3 (myosin 3): is active in, IBA
- MYO5 (myosin 5): is active in, IBA

GO term: microvillus
Thin cylindrical membrane-covered projections on the surface of an animal cell containing a core bundle of actin filaments. Present in especially large numbers on the absorptive surface of intestinal cells.
Identifier: GO:0005902
Parent terms: is a actin-based cell projection
